microRNA set: enzyme activator activity
Species: Homo sapiens
Database: miEAA, miRPathDB GO Molecular function mature

microRNAs (14):
- hsa-let-7g-3p
- hsa-miR-17-5p
- hsa-miR-19a-3p
- hsa-miR-200b-3p
- hsa-miR-200c-3p
- hsa-miR-203a-3p
- hsa-miR-21-5p
- hsa-miR-27a-3p
- hsa-miR-30c-5p
- hsa-miR-3165
- hsa-miR-4278
- hsa-miR-429
- hsa-miR-494-3p
- hsa-miR-93-3p
